nuclear type mitochondrial complex I deficiency 19
Rattus norvegicus, Alliance of Genome Resources disease annotations

A nuclear type mitochondrial complex I deficiency that has material basis in homozygous or compound heterozygous mutation in the FOXRED1 gene on chromosome 11q24.2.

Identifier: DOID:0112085
Synonyms: FOXRED1-RELATED CONDITION; FOXRED1-RELATED DISORDERS; MC1DN19
Parent terms: is a autosomal recessive disease; is a nuclear type mitochondrial complex I deficiency
Evidence codes: IEA electronic annotation

Associated genes (1):
- Foxred1 (FAD-dependent oxidoreductase domain containing 1): implicated via orthology, IEA based on FOXRED1 (Hsa)
